replication fork processing
Candida dubliniensis CD36, Gene Ontology annotations

The process in which a DNA replication fork that has stalled is restored to a functional state and replication is restarted. The stalling may be due to DNA damage, DNA secondary structure, bound proteins, dNTP shortage, or other causes.

Identifier: GO:0031297
Synonyms: collapsed replication fork processing; recovery from replication fork arrest; recovery from replication fork stalling
Parent terms: is a DNA-templated DNA replication maintenance of fidelity
Child terms with annotated genes: replication fork reversal (1); stalled replication fork localization to nuclear periphery (4); mitotic recombination-dependent replication fork processing (7)
Aspect: biological process
Evidence codes: IEA electronic annotation

Genes annotated directly: acts upstream of or within, IEA (8):
- CAS1 (ATP-dependent DNA helicase)
- CD36_19720 (uncharacterized protein)
- CD36_60470 (uncharacterized protein)
- CSM3 (Csm3p)
- DNA2 (bifunctional ATP-dependent DNA helicase/ssDNA endodeoxyribonuclease)
- MMS22 (Mms22p)
- MPH1 (3'-5' DNA helicase)
- SGS1 (ATP-dependent DNA helicase)

Further genes annotated to more specific terms (5):
CD36_84980, PIF1, RAD51, RPN10, SMT3
